PMC3102668-pone.0019774.s021.xls-LR3 Vs LR2-down Regulation-Human Gene
Homo sapiens, Enrichr library Rummagene signatures

Study: PMC3102668
Set type: gene sets mined from supplementary tables of open-access papers
Resource: https://rummagene.com/

Labelled down (37):
- RPS20 (ribosomal protein S20)
- NUDT2 (nudix hydrolase 2)
- TGFB3 (transforming growth factor beta 3)
- HSP90B2P (heat shock protein 90 beta family member 2, pseudogene)
- APH1A (aph-1A gamma-secretase subunit)
- COX7C (cytochrome c oxidase subunit 7C)
- FABP3 (fatty acid binding protein 3)
- NME1-NME2 (NME1-NME2 readthrough)
- ATP5PO (ATP synthase peripheral stalk subunit OSCP)
- PMM1 (phosphomannomutase 1)
- AKR1B1 (aldo-keto reductase family 1 member B)
- ATIC (5-aminoimidazole-4-carboxamide ribonucleotide formyltransferase/IMP cyclohydrolase)
- PRDX6 (peroxiredoxin 6)
- BIRC3 (baculoviral IAP repeat containing 3)
- PSMB7 (proteasome 20S subunit beta 7)
- PSMB4 (proteasome 20S subunit beta 4)
- ATP5F1A (ATP synthase F1 subunit alpha)
- RAB13 (RAB13, member RAS oncogene family)
- HSP90AB3P (heat shock protein 90 alpha family class B member 3, pseudogene)
- STMN1 (stathmin 1)
- RPSA (ribosomal protein SA)
- YWHAZ (tyrosine 3-monooxygenase/tryptophan 5-monooxygenase activation protein zeta)
- MACROH2A2 (macroH2A.2 histone)
- EIF4E2 (eukaryotic translation initiation factor 4E family member 2)
- PSMC1 (proteasome 26S subunit, ATPase 1)
- LDHB (lactate dehydrogenase B)
- NME2P1 (NME2 pseudogene 1)
- SDC2 (syndecan 2)
- PCCB (propionyl-CoA carboxylase subunit beta)
- RPSA2 (ribosomal protein SA 2)
- COX17 (cytochrome c oxidase copper chaperone COX17)
- NME2 (NME/NM23 nucleoside diphosphate kinase 2)
- POLR1D (RNA polymerase I and III subunit D)
- H2AZ1 (H2A.Z variant histone 1)
- HSP90AB1 (heat shock protein 90 alpha family class B member 1)
- HSP90B1 (heat shock protein 90 beta family member 1)
- CTSB (cathepsin B)
